Organism: Homo sapiens
Source: DGIdb

Targets (5):
- EHMT2 (euchromatic histone lysine methyltransferase 2): DTC
- MPC1L (mitochondrial pyruvate carrier 1 like): inhibitor; GuideToPharmacology
- MPC2 (mitochondrial pyruvate carrier 2): inhibitor; GuideToPharmacology
- NFE2L2 (NFE2 like bZIP transcription factor 2): DTC
- TSHR (thyroid stimulating hormone receptor): DTC

Compound: LONIDAMINE
